Gene list: hax1
Organism: Homo sapiens
Source: Harmonizome dataset GeneRIF Biological Term Annotations
Set type: biological term
Association: gene-biological term associations from literature-supported statements describing functions of genes
Measurement: association by literature curation
HCLS1 associated protein X-1. The protein encoded by this gene is known to associate with hematopoietic cell-specific Lyn substrate 1, a substrate of Src family tyrosine kinases. It also interacts with the product of the polycystic kidney disease 2 gene, mutations in which are associated with autosomal-dominant polycystic kidney disease, and with the F-actin-binding protein, cortactin. It was earlier thought that this gene product is mainly localized in the mitochondria, however, recent studies indicate it to be localized in the cell body. Mutations in this gene result in autosomal recessive severe congenital neutropenia, also known as Kostmann disease. Two transcript variants encoding different isoforms have been found for this gene. [provided by RefSeq, Jul 2008] (NCBI Entrez Gene Database, 10456)

Genes (27):
- XIAP (X-linked inhibitor of apoptosis)
- PRKCD (protein kinase C delta)
- HAX1 (HCLS1 associated protein X-1)
- CASP7 (caspase 7)
- CTTN (cortactin)
- ABCB1 (ATP binding cassette subfamily B member 1)
- IL1A (interleukin 1 alpha)
- SPRY1 (sprouty RTK signaling antagonist 1)
- VIM (vimentin)
- ATP2A2 (ATPase sarcoplasmic/endoplasmic reticulum Ca2+ transporting 2)
- RHOA (ras homolog family member A)
- SRPX (sushi repeat containing protein X-linked)
- EIF3G (eukaryotic translation initiation factor 3 subunit G)
- ABCB11 (ATP binding cassette subfamily B member 11)
- ELANE (elastase, neutrophil expressed)
- GRB7 (growth factor receptor bound protein 7)
- SAV1 (salvador family WW domain containing protein 1)
- TP53 (tumor protein p53)
- PELO (pelota mRNA surveillance and ribosome rescue factor)
- ABCB4 (ATP binding cassette subfamily B member 4)
- HTRA2 (HtrA serine peptidase 2)
- G6PC3 (glucose-6-phosphatase catalytic subunit 3)
- PLAUR (plasminogen activator, urokinase receptor)
- PARL (presenilin associated rhomboid like)
- IL1R2 (interleukin 1 receptor type 2)
- GZMB (granzyme B)
- PRNP (prion protein (Kanno blood group))
